# TG(18:3(6Z,9Z,12Z)/20:3(5Z,8Z,11Z)/18:3(6Z,9Z,12Z))

Organism: Homo sapiens
Source: Harmonizome dataset HMDB Metabolites of Enzymes
Set type: metabolite
Association: protein-metabolite associations by manual literature curation
Measurement: association by literature curation

Genes (34):
APOA1, APOA4, APOA5, APOB, APOC3, APOE, CD36, CEL, CES1, CETP, CPT1A, CPT1B, CPT2, DGAT1, DGAT2, LIPA, LIPC, LIPE, LIPF, LIPG, LPL, MGLL, MOGAT1, MOGAT2, MOGAT3,
MTTP, P4HB, PLB1, PNLIP, PNLIPRP1, PNLIPRP2, PNPLA3, PNPLA4, SLC27A1

Link: http://www.hmdb.ca/metabolites/HMDB53013
